microRNA set: GO0032825 positive regulation of natural killer cell differentiation
Species: Homo sapiens
Database: miEAA, miRWalk GO mature

microRNAs (13):
hsa-miR-1-3p, hsa-miR-1229-3p, hsa-miR-124-3p, hsa-miR-155-5p, hsa-miR-192-5p, hsa-miR-199b-5p, hsa-miR-215-5p, hsa-miR-222-3p, hsa-miR-23b-3p, hsa-miR-324-3p, hsa-miR-34a-5p, hsa-miR-375-3p, hsa-miR-93-3p
